GO term: cyclin binding
Species: Dictyostelium discoideum
Database: Gene Ontology annotations
Description: Binding to cyclins, proteins whose levels in a cell varies markedly during the cell cycle, rising steadily until mitosis, then falling abruptly to zero. As cyclins reach a threshold level, they are thought to drive cells into G2 phase and thus to mitosis.
Identifier: GO:0030332
Parent terms: is a protein binding
Aspect: molecular function
Evidence codes: IBA biological aspect of ancestor

Genes annotated directly (1):
- DDB_G0291612 (hypothetical protein): enables, IBA
